microRNA set: CDK8
Species: Homo sapiens
Database: miEAA, TransmiR Transcription factors precursor

microRNAs (375):
hsa-mir-4440, hsa-mir-4804, hsa-mir-486-1, hsa-mir-568, hsa-mir-6777, hsa-mir-3178, hsa-mir-3143, hsa-mir-6832, hsa-mir-29b-2, hsa-mir-1205, hsa-mir-1304, hsa-mir-6786, hsa-mir-7112, hsa-mir-1285-1, hsa-mir-4730, hsa-mir-548j, hsa-mir-6739, hsa-mir-3193, hsa-mir-15a, hsa-mir-1910, hsa-mir-6882, hsa-mir-574, hsa-mir-6877, hsa-mir-6864, hsa-mir-320a,
hsa-mir-1207, hsa-mir-4537, hsa-mir-425, hsa-mir-3191, hsa-mir-4515, hsa-mir-26b, hsa-mir-4754, hsa-mir-943, hsa-mir-609, hsa-mir-3648-2, hsa-mir-1909, hsa-mir-613, hsa-mir-3177, hsa-mir-612, hsa-mir-33a, hsa-mir-877, hsa-mir-643, hsa-mir-6856, hsa-mir-18a, hsa-mir-23a, hsa-mir-3122, hsa-mir-3913-2, hsa-mir-5698, hsa-mir-5587, hsa-mir-4295,
hsa-mir-29c, hsa-mir-499a, hsa-mir-3917, hsa-mir-4508, hsa-mir-761, hsa-mir-103a-2, hsa-mir-1302-9, hsa-mir-100, hsa-mir-762, hsa-mir-4651, hsa-mir-4655, hsa-mir-2909, hsa-mir-10397, hsa-mir-12133, hsa-mir-7106, hsa-mir-559, hsa-mir-4646, hsa-mir-940, hsa-mir-203b, hsa-mir-619, hsa-mir-4668, hsa-mir-4522, hsa-mir-4639, hsa-mir-6873, hsa-mir-6787,
hsa-mir-6865, hsa-mir-4503, hsa-mir-423, hsa-mir-5787, hsa-mir-6853, hsa-mir-3175, hsa-mir-3942, hsa-mir-4781, hsa-mir-4507, hsa-mir-1255b-2, hsa-mir-5088, hsa-mir-4441, hsa-mir-7976, hsa-mir-6779, hsa-mir-558, hsa-mir-12130, hsa-mir-4519, hsa-mir-6840, hsa-mir-4771-2, hsa-mir-5089, hsa-mir-6794, hsa-mir-19b-1, hsa-mir-6884, hsa-mir-6819, hsa-mir-16-1,
hsa-mir-1271, hsa-mir-642a, hsa-mir-6806, hsa-mir-4660, hsa-mir-6831, hsa-mir-544b, hsa-mir-8075, hsa-mir-5697, hsa-mir-1182, hsa-mir-6801, hsa-mir-562, hsa-mir-5702, hsa-mir-7111, hsa-mir-3973, hsa-mir-9-1, hsa-mir-7114, hsa-mir-1343, hsa-mir-25, hsa-mir-6866, hsa-mir-4755, hsa-mir-4750, hsa-mir-3192, hsa-mir-4756, hsa-mir-1278, hsa-mir-6755,
hsa-mir-6125, hsa-mir-6874, hsa-mir-9898, hsa-mir-5009, hsa-mir-4320, hsa-mir-6835, hsa-mir-4644, hsa-mir-636, hsa-mir-625, hsa-mir-6879, hsa-mir-4726, hsa-mir-12132, hsa-mir-6827, hsa-mir-6850, hsa-mir-6816, hsa-mir-6515, hsa-mir-1287, hsa-mir-4751, hsa-mir-4786, hsa-mir-6894, hsa-mir-555, hsa-mir-621, hsa-let-7a-2, hsa-mir-3615, hsa-mir-4298,
hsa-mir-20a, hsa-mir-196b, hsa-mir-1306, hsa-mir-4506, hsa-mir-663a, hsa-mir-1273c, hsa-mir-6766, hsa-mir-1539, hsa-mir-548aw, hsa-mir-3677, hsa-mir-4306, hsa-mir-4315-1, hsa-mir-6728, hsa-mir-6883, hsa-mir-5047, hsa-mir-6791, hsa-mir-9986, hsa-mir-6514, hsa-mir-151a, hsa-mir-1206, hsa-mir-17, hsa-mir-548n, hsa-mir-135b, hsa-mir-6776, hsa-mir-590,
hsa-mir-2355, hsa-mir-937, hsa-mir-4647, hsa-mir-5585, hsa-mir-2467, hsa-mir-6759, hsa-mir-27a, hsa-mir-6804, hsa-mir-5087, hsa-mir-6797, hsa-mir-4523, hsa-mir-3651, hsa-mir-6512, hsa-mir-939, hsa-mir-620, hsa-mir-3913-1, hsa-mir-6501, hsa-mir-6834, hsa-mir-10392, hsa-mir-1291, hsa-mir-146b, hsa-mir-3684, hsa-mir-4749, hsa-mir-6852, hsa-mir-3190,
hsa-mir-6785, hsa-mir-548e, hsa-mir-1302-10, hsa-mir-3688-2, hsa-mir-3184, hsa-mir-3912, hsa-mir-6895, hsa-mir-4666a, hsa-mir-6848, hsa-mir-4538, hsa-mir-12127, hsa-mir-616, hsa-mir-641, hsa-mir-6825, hsa-mir-548ar, hsa-mir-6821, hsa-mir-3180-2, hsa-mir-24-2, hsa-mir-6775, hsa-mir-8089, hsa-mir-1914, hsa-mir-4761, hsa-mir-30e, hsa-mir-3128, hsa-mir-4512,
hsa-mir-630, hsa-mir-6802, hsa-mir-203a, hsa-mir-4485, hsa-mir-6090, hsa-mir-6843, hsa-mir-4723, hsa-mir-6861, hsa-mir-3150a, hsa-let-7g, hsa-let-7i, hsa-mir-3662, hsa-mir-548s, hsa-mir-3941, hsa-mir-5188, hsa-mir-5690, hsa-mir-3157, hsa-mir-6849, hsa-mir-4793, hsa-mir-744, hsa-mir-3618, hsa-mir-5001, hsa-mir-93, hsa-mir-4470, hsa-mir-648,
hsa-mir-125b-1, hsa-mir-4511, hsa-mir-3116-1, hsa-mir-92a-1, hsa-mir-6810, hsa-mir-1302-3, hsa-mir-4530, hsa-mir-4665, hsa-mir-3121, hsa-mir-3064, hsa-mir-6075, hsa-mir-4436b-1, hsa-mir-30c-1, hsa-mir-6133, hsa-mir-1302-2, hsa-mir-31, hsa-mir-4669, hsa-mir-5695, hsa-mir-3115, hsa-mir-6844, hsa-mir-6812, hsa-mir-1307, hsa-mir-4701, hsa-mir-1843, hsa-mir-6516,
hsa-mir-1825, hsa-mir-4263, hsa-mir-4635, hsa-mir-4457, hsa-mir-6079, hsa-mir-4782, hsa-mir-1538, hsa-mir-6732, hsa-mir-378d-2, hsa-mir-4653, hsa-mir-578, hsa-mir-1281, hsa-mir-12136, hsa-mir-4727, hsa-mir-5006, hsa-mir-647, hsa-mir-561, hsa-mir-10396a, hsa-mir-1915, hsa-mir-5091, hsa-mir-3680-2, hsa-mir-19a, hsa-mir-6769a, hsa-mir-1244-1, hsa-mir-6730,
hsa-mir-632, hsa-mir-4734, hsa-mir-639, hsa-mir-3188, hsa-mir-3611, hsa-mir-3153, hsa-mir-1229, hsa-mir-6878, hsa-mir-7845, hsa-mir-4685, hsa-mir-4712, hsa-mir-4296, hsa-mir-1294, hsa-mir-6859-3, hsa-mir-1302-11, hsa-mir-148b, hsa-mir-611, hsa-mir-4672, hsa-mir-3146, hsa-mir-5187, hsa-mir-6807, hsa-mir-765, hsa-mir-3189, hsa-mir-3198-2, hsa-mir-548d-1,
hsa-mir-661, hsa-mir-4448, hsa-mir-33b, hsa-mir-591, hsa-mir-1288, hsa-mir-4745, hsa-mir-1204, hsa-mir-1256, hsa-mir-6748, hsa-mir-6859-1, hsa-mir-6772, hsa-mir-3614, hsa-mir-1236, hsa-mir-10394, hsa-mir-7847, hsa-mir-1292, hsa-mir-3176, hsa-mir-623, hsa-mir-4741, hsa-mir-6070, hsa-mir-4720, hsa-mir-3667, hsa-mir-7705, hsa-mir-4422, hsa-mir-6773,
hsa-mir-4539, hsa-mir-92b, hsa-mir-6803, hsa-mir-5094, hsa-mir-6805, hsa-mir-7-1, hsa-mir-1296, hsa-mir-3652, hsa-mir-106b, hsa-mir-1199, hsa-mir-210, hsa-mir-1248, hsa-mir-4738, hsa-mir-1234, hsa-mir-6771, hsa-mir-607, hsa-mir-6893, hsa-mir-10526, hsa-mir-4444-1, hsa-mir-191, hsa-mir-26a-2, hsa-mir-4796, hsa-mir-4435-2, hsa-mir-21, hsa-mir-3183
